Gene list: PMC5241894 F7
Species: Homo sapiens
Database: Enrichr library PFOCR Pathways 2023
Study: PMC5241894
Set type: genes read from a pathway figure of a published paper
Resource: https://pfocr.wikipathways.org/

Genes (13):
EEF2 GRB2 IGF1 IGFBP2 IRS1 MTOR PIR PTEN RHEB RICTOR SMAD3 TSC1 TSC2
